Organism: Bos taurus
Source: Gene Ontology annotations
Aspect: biological process
Evidence codes: IEA electronic annotation

Genes annotated directly (2):
- NUP153 (nucleoporin 153): involved in, IEA
- TPR (translocated promoter region, nuclear basket protein): involved in, IEA

GO term: negative regulation of RNA export from nucleus
Any process that stops, prevents, or reduces the frequency, rate or extent of the directed movement of RNA from the nucleus into the cytoplasm.
Identifier: GO:0046832
Synonyms: down regulation of RNA export from nucleus; down-regulation of RNA export from nucleus; downregulation of RNA export from nucleus; negative regulation of RNA export from cell nucleus; negative regulation of RNA export out of nucleus; negative regulation of RNA transport from nucleus to cytoplasm
Parent terms: is a negative regulation of nucleobase-containing compound transport; is a negative regulation of nucleocytoplasmic transport; is a regulation of RNA export from nucleus
Regulates: negatively regulates RNA export from nucleus
